Organism: Homo sapiens
Source: Rat Genome Database disease ontology annotations
Evidence codes: EXP inferred from experiment; IAGP association of genotype and phenotype; ISO sequence orthology; ISS sequence or structural similarity

Genes annotated directly (19):
- AIF1 (allograft inflammatory factor 1): EXP from CTD PMID:27093858
- BDNF (brain derived neurotrophic factor): treatment, ISO PMID:32193501
- BTD (biotinidase): IAGP from ClinVar PMID:10400129
- CALCA (calcitonin related polypeptide alpha): EXP from CTD PMID:27093858
- CDK5 (cyclin dependent kinase 5): ISO PMID:21161138
- CDK5R1 (cyclin dependent kinase 5 regulatory subunit 1): ISO PMID:21161138
- FOS (Fos proto-oncogene, AP-1 transcription factor subunit): EXP from CTD PMID:27093858
- GABRG1 (gamma-aminobutyric acid type A receptor subunit gamma1): ISS from MouseDO
- GFAP (glial fibrillary acidic protein): EXP from CTD PMID:27093858
- GRIN1 (glutamate ionotropic receptor NMDA type subunit 1): EXP from CTD PMID:27093858
- IL1B (interleukin 1 beta): EXP from CTD PMID:27093858
- MAPK1 (mitogen-activated protein kinase 1): EXP from CTD PMID:27093858
- MAPK3 (mitogen-activated protein kinase 3): EXP from CTD PMID:27093858
- MAPK8 (mitogen-activated protein kinase 8): EXP from CTD PMID:27093858
- MAPK9 (mitogen-activated protein kinase 9): EXP from CTD PMID:27093858
- MIR125A (microRNA 125a): ISO PMID:25380251
- NTRK2 (neurotrophic receptor tyrosine kinase 2): treatment, ISO PMID:32193501
- PRKCG (protein kinase C gamma): EXP from CTD PMID:27093858
- TNF (tumor necrosis factor): EXP from CTD PMID:27093858

Disease: trigeminal neuralgia
A syndrome characterized by recurrent episodes of excruciating pain lasting several seconds or longer in the sensory distribution of the TRIGEMINAL NERVE. Pain may be initiated by stimulation of trigger points on the face, lips, or gums or by movement of facial muscles or chewing. Associated conditions include MULTIPLE SCLEROSIS, vascular anomalies, ANEURYSMS, and neoplasms. (Adams et al., Principles of Neurology, 6th ed, p187)
Identifier: DOID:12098
Synonyms: epileptiform neuralgia; epileptiform neuralgias; Fothergill disease; Idiopathic Trigeminal Neuralgia; idiopathic trigeminal neuralgias; Secondary Trigeminal Neuralgia
Parent terms: is a syndrome; is a trigeminal nerve disease
